GO term: 'de novo' IMP biosynthetic process
Species: Xenopus laevis
Database: Gene Ontology annotations
Description: The chemical reactions and pathways resulting in the formation of IMP, inosine monophosphate, by the stepwise assembly of a purine ring on ribose 5-phosphate.
Identifier: GO:0006189
Synonyms: 'de novo' IMP anabolism; 'de novo' IMP biosynthesis; 'de novo' IMP formation; 'de novo' IMP synthesis
Parent terms: is a IMP biosynthetic process
Aspect: biological process
Evidence codes: IEA electronic annotation

Genes annotated directly: acts upstream of or within, IEA (10):
adsl.L atic.L atic.S gart.L paics.2.L paics.L paics.S pfas.S ppat.L ppat.S
